Organism: Danio rerio
Source: FishEnrichr library GO Biological Process GeneRIF Predicted zscore
Set type: genes predicted for the term from their co-expression with genes already linked to it

Genes (79):
gata5, egfl7, boc, col18a1a, rab11a, mdka, yap1, inppl1a, kdr, fzd2, prpf8, gli2b, cdon, ephb4b, tie1, flt1, fbn3, myh10, eng, flt4, sulf1, foxc1a, plxnb2a.1, klf6a, notch1b,
frem1b, lamb1a, fgfr1a, fzd7a, smad1, hes1, amotl2a, net1, prdm5, jam3b, dusp6, tmem88a, sox7, krt8, dtnba, cav1, ephb4a, tp53bp2a, plod1a, adgra2, ctnna1, cdh2, mcamb, pard6gb, hey2,
creb3l2, foxc1b, mmp14b, hmcn2, kdrl, rock2a, vclb, gpc4, ajuba, itga8, tpm4a, ednraa, fgfr2, wls, septin9a, cad, sox18, tgfb3, myo18ab, gli2a, ackr3b, akt2, zeb1b, stab2, cdh5,
wnt5b, cemip2, notch3, trpv4

Set: positive regulation of cell migration (GO:0030335)
